# free ubiquitin chain polymerization

Organism: Mus musculus
Source: Gene Ontology annotations
Aspect: biological process
Evidence codes: IEA electronic annotation; ISO sequence orthology; ISS sequence or structural similarity

The process of creating free ubiquitin chains, compounds composed of a large number of ubiquitin monomers. These chains are not conjugated to a protein.

Genes annotated directly (7):
- Prkn (parkin RBR E3 ubiquitin protein ligase): involved in, IEA; ISO
- Rnf135 (ring finger protein 135): involved in, ISS; ISO
- Trim32 (tripartite motif-containing 32): involved in, ISS; IEA; ISO
- Trim6 (tripartite motif-containing 6): involved in, IEA; ISO
- Ube2c (ubiquitin-conjugating enzyme E2C): involved in, ISS; IEA; ISO
- Ube2k (ubiquitin-conjugating enzyme E2K): involved in, IEA; ISO
- Ube2s (ubiquitin-conjugating enzyme E2S): involved in, ISS; ISO

Identifier: GO:0010994
Parent terms: is a protein polymerization; part of ubiquitin recycling
